# BIOCARTA_SET_PATHWAY

Organism: Homo sapiens
Source: MSigDB C2, Enrichment Map gene sets

Genes (8):
SET, APEX1, GZMA, HMGB2, CREBBP, DFFA, PRF1, DFFB
